# SRY-22984422-TESTIS-RAT

Organism: Rattus norvegicus (genes given as human orthologs)
Source: Harmonizome dataset ChEA Transcription Factor Targets 2022
Set type: transcription factor
Association: target gene-transcription factor associations from low-throughput or high-throughput transcription factor functional studies
Measurement: association by data aggregation

Genes (142):
ABCA2, ACTN4, ACTR1B, ADAM23, ADAP2, ADCY3, ADD1, AGPAT1, ALDH3A1, AMIGO1, ANP32A, APOC1, ARHGAP9, ARL9, AVPR1B, AXIN1, BAK1, BLVRB, BOLA1, BRD9, CAPN7, CBLN4, CCDC17, CD163, CD7,
CD74, CDC20, CDX2, CHRNA3, CIMIP2A, CMTM1, CNGA3, CYP11A1, CYP26A1, DAPK3, DHODH, DLL3, DPM3, DTX3L, EEF2, ENOPH1, EXOSC3, F2RL2, FAM110B, FAM3B, FDXR, FETUB, FKBPL, FLRT2, GIPC2,
GJB4, GJB5, GPR39, GRIP2, GSTM3, HAL, HEMK1, HES2, HIRIP3, HMGA1, ID2, INO80E, INSL3, ITGA5, KATNB1, KCNC3, KCNH6, KCNJ11, KCNN3, KCNS1, KCTD3, KRT14, KRT8, LAG3, LIX1L,
LMNA, LRRC14, LTA, LY6G6D, MAP1S, MAP2K7, MAX, MPPED1, MPZL1, MTHFD1, NDUFS4, NECAB3, NMUR1, NR4A3, NSG1, NXT1, OLFML2B, ONECUT1, PANX1, PBK, PCDHA3, PCGF2, PDE9A, PDZK1IP1, PGPEP1,
PRIMA1, PROCA1, PROCR, RAB34, RAB3C, RABL3, RASAL3, RECQL4, RHOBTB2, RNF111, RNF5, RPL41, RPS24, RSPO3, S1PR4, SBNO1, SCN4A, SCN5A, SCX, SLC30A2, SLC35A2, SPATA9, SV2C, TBKBP1, THAP1,
TMEM119, TMEM25, TMEM95, TNF, TOMM20, TPRA1, TRIP13, TSPAN33, TTC36, TTYH1, UAP1L1, UBR7, UCMA, UFC1, UNC13A, UQCRC2, USP21

Study: PMID:22984422
